Organism: Homo sapiens
Source: miEAA, GO Annotations indirect mature

microRNAs (157):
hsa-let-7b-5p, hsa-miR-1-3p, hsa-miR-1193, hsa-miR-1228-5p, hsa-miR-124-3p, hsa-miR-125a-3p, hsa-miR-1271-5p, hsa-miR-1277-5p, hsa-miR-128-3p, hsa-miR-1285-3p, hsa-miR-1301-3p, hsa-miR-130b-5p, hsa-miR-1343-5p, hsa-miR-149-3p, hsa-miR-15b-3p, hsa-miR-16-5p, hsa-miR-182-5p, hsa-miR-1827, hsa-miR-185-3p, hsa-miR-18a-3p, hsa-miR-1908-5p, hsa-miR-190a-3p, hsa-miR-192-3p, hsa-miR-192-5p, hsa-miR-197-3p,
hsa-miR-199a-3p, hsa-miR-199b-3p, hsa-miR-204-5p, hsa-miR-20a-5p, hsa-miR-211-5p, hsa-miR-215-5p, hsa-miR-216a-3p, hsa-miR-222-5p, hsa-miR-223-3p, hsa-miR-2392, hsa-miR-27a-3p, hsa-miR-27b-3p, hsa-miR-29a-5p, hsa-miR-3117-3p, hsa-miR-3120-3p, hsa-miR-3120-5p, hsa-miR-3123, hsa-miR-3124-3p, hsa-miR-3129-5p, hsa-miR-3145-3p, hsa-miR-3150a-3p, hsa-miR-3169, hsa-miR-3175, hsa-miR-3180, hsa-miR-3180-3p,
hsa-miR-3184-5p, hsa-miR-3187-5p, hsa-miR-3196, hsa-miR-320a-3p, hsa-miR-324-5p, hsa-miR-335-5p, hsa-miR-34a-5p, hsa-miR-34b-3p, hsa-miR-34c-5p, hsa-miR-361-3p, hsa-miR-3681-3p, hsa-miR-369-3p, hsa-miR-374a-5p, hsa-miR-374b-5p, hsa-miR-378g, hsa-miR-3919, hsa-miR-3925-5p, hsa-miR-410-3p, hsa-miR-423-5p, hsa-miR-425-5p, hsa-miR-4271, hsa-miR-4289, hsa-miR-4311, hsa-miR-4314, hsa-miR-4486,
hsa-miR-4492, hsa-miR-4498, hsa-miR-449a, hsa-miR-449b-5p, hsa-miR-455-3p, hsa-miR-4649-3p, hsa-miR-4691-5p, hsa-miR-4697-3p, hsa-miR-4717-3p, hsa-miR-4725-3p, hsa-miR-4727-5p, hsa-miR-4728-5p, hsa-miR-4747-5p, hsa-miR-4759, hsa-miR-4769-3p, hsa-miR-484, hsa-miR-486-3p, hsa-miR-5001-3p, hsa-miR-5001-5p, hsa-miR-5011-5p, hsa-miR-513b-3p, hsa-miR-5189-5p, hsa-miR-5193, hsa-miR-5196-5p, hsa-miR-544a,
hsa-miR-545-3p, hsa-miR-545-5p, hsa-miR-548au-3p, hsa-miR-552-3p, hsa-miR-5589-3p, hsa-miR-5692b, hsa-miR-5692c, hsa-miR-584-3p, hsa-miR-585-5p, hsa-miR-6077, hsa-miR-6083, hsa-miR-6085, hsa-miR-612, hsa-miR-615-3p, hsa-miR-617, hsa-miR-6500-3p, hsa-miR-660-3p, hsa-miR-663a, hsa-miR-665, hsa-miR-6727-5p, hsa-miR-6738-3p, hsa-miR-6749-3p, hsa-miR-6758-5p, hsa-miR-6763-5p, hsa-miR-6780b-5p,
hsa-miR-6785-5p, hsa-miR-6787-5p, hsa-miR-6790-3p, hsa-miR-6792-3p, hsa-miR-6800-3p, hsa-miR-6801-5p, hsa-miR-6813-5p, hsa-miR-6816-5p, hsa-miR-6817-5p, hsa-miR-6821-3p, hsa-miR-6825-5p, hsa-miR-6856-5p, hsa-miR-6860, hsa-miR-6865-3p, hsa-miR-6868-5p, hsa-miR-6872-3p, hsa-miR-6879-3p, hsa-miR-6881-3p, hsa-miR-6883-5p, hsa-miR-6888-3p, hsa-miR-7150, hsa-miR-7160-5p, hsa-miR-744-5p, hsa-miR-762, hsa-miR-8083,
hsa-miR-877-3p, hsa-miR-9-5p, hsa-miR-92a-3p, hsa-miR-936, hsa-miR-939-5p, hsa-miR-96-5p, hsa-miR-98-5p

microRNA set: synaptic vesicle membrane organization (GO:0048499)
